Retinal Dysplasia
Homo sapiens, Rat Genome Database disease ontology annotations

Congenital, often bilateral, retinal abnormality characterized by the arrangement of outer nuclear retinal cells in a palisading or radiating pattern surrounding a central ocular space. This disorder is sometimes hereditary.

Identifier: DOID:9006597
Synonyms: Retinal Dysplasias
Parent terms: is a retinal disease; is a Hereditary Eye Diseases; is a Eye Abnormalities
Child terms with annotated genes: microcephaly with or without chorioretinopathy, lymphedema, or mental retardation (1)
Evidence codes: EXP inferred from experiment; IAGP association of genotype and phenotype; ISO sequence orthology

Genes annotated directly (3):
- SLBP (stem-loop histone mRNA binding protein): EXP from CTD PMID:30695021
- CRB1 (crumbs cell polarity complex component 1): treatment, ISO PMID:24346171
- ABCA4 (ATP binding cassette subfamily A member 4): IAGP from ClinVar PMID:10090887

Further genes annotated to more specific terms (1):
KIF11
